Cell type: Memory B cell, Breast, Breast Cancer
Species: Mus musculus
Database: CellMarker 2.0
Cell Ontology: CL:0000787
Papers: Antigen presentation and interferon signatures in B cells driven by localized ablative cancer immunotherapy correlate with extended survival. Theranostics 2022 (PMID 34976205)
Tissue: Breast
Condition: Breast Cancer

Marker genes (1):
- Cd27 (CD27 antigen): experiment (PMID 34976205)
